Organism: Homo sapiens
Source: Harmonizome dataset TISSUES Text-mining Tissue Protein Expression Evidence Scores
Set type: tissue
Association: protein-tissue associations from automated text-mining of biomedical literature
Measurement: association by text-mining

Genes (42):
FOXJ2, GARS1, AARS1, SSBP3, NSA2, FBL, FBLL1, CYREN, PRAMEF9, GTF3C1, MIB2, MAN1B1, CDT1, MALL, MYL3, AMPD2, ULK1, PGLYRP1, RPSA, MYRF, SERPINB1, WARS1, PRDX6, RPL8, BBOX1,
TNFRSF14, PHB1, ZHX2, PFN4, EEF2, RNASE1, HAND1, PFN2, PFN1, FOXP2, HBB, LGALS4, CDK1, GLUL, CSF2, MNX1, RNH1

Set: posterior silk gland
